Set: anaphase-promoting complex
Species: Homo sapiens
Database: Harmonizome dataset COMPARTMENTS Curated Protein Localization Evidence Scores
Description: A ubiquitin ligase complex that degrades mitotic cyclins and anaphase inhibitory protein, thereby triggering sister chromatid separation and exit from mitosis. Substrate recognition by APC occurs through degradation signals, the most common of which is termed the Dbox degradation motif, originally discovered in cyclin B. (Gene Ontology, GO_0005680)
Set type: cellular component
Association: protein-cellular component associations by integrating evidence from manual literature curation
Measurement: association by literature curation

Genes (19):
- ANAPC1 (anaphase promoting complex subunit 1)
- ANAPC11 (anaphase promoting complex subunit 11)
- ANAPC16 (anaphase promoting complex subunit 16)
- ANAPC15 (anaphase promoting complex subunit 15)
- CUL7 (cullin 7)
- CDC16 (cell division cycle 16)
- UBE2S (ubiquitin conjugating enzyme E2 S)
- UBE2C (ubiquitin conjugating enzyme E2 C)
- ANAPC13 (anaphase promoting complex subunit 13)
- CDC23 (cell division cycle 23)
- ANAPC2 (anaphase promoting complex subunit 2)
- ANAPC5 (anaphase promoting complex subunit 5)
- ANAPC4 (anaphase promoting complex subunit 4)
- ANAPC7 (anaphase promoting complex subunit 7)
- CDC27 (cell division cycle 27)
- CDC26 (cell division cycle 26)
- RBX1 (ring-box 1)
- ANAPC10 (anaphase promoting complex subunit 10)
- BUB1B (BUB1 mitotic checkpoint serine/threonine kinase B)
